microRNA set: CTC-503J8.4
Species: Homo sapiens
Database: miEAA, NPInter mature

microRNAs (1):
- hsa-miR-135b-5p
